GO term: regulation of mitochondrial fission
Species: Danio rerio
Database: Gene Ontology annotations
Description: Any process that modulates the rate, frequency or extent of mitochondrial fission. Mitochondrial fission is the division of a mitochondrion within a cell to form two or more separate mitochondrial compartments.
Identifier: GO:0090140
Synonyms: regulation of mitochondrial division
Parent terms: is a regulation of mitochondrion organization; is a regulation of anatomical structure morphogenesis
Regulates: regulates mitochondrial fission
Child terms with annotated genes: positive regulation of mitochondrial fission (6)
Aspect: biological process
Evidence codes: IBA biological aspect of ancestor; ISS sequence or structural similarity

Genes annotated directly (1):
- marchf5l (membrane-associated ring finger (C3HC4) 5, like): involved in, ISS; IBA

Further genes annotated to more specific terms (6):
mffa mffb mief1 mief2 mul3 pgam5
